Organism: Homo sapiens
Source: ChEA3 tissue library, breast
Content: genes co-expressed with the factor in samples of this tissue

Co-expressed genes (300):
ASH1L, LATS1, UBN2, INO80D, TULP4, MTRNR2L8, USF3, PRR14L, MTRNR2L6, ATF7IP, SMG1, NFAT5, PRDM2, EP300, VPS13D, ANKRD17, WNK1, KMT2A, BMPR2, CNOT4, PRRC2C, GATAD2B, MGA, RREB1, ASXL2,
MACF1, ALMS1, ZNF460, USP34, XRN1, HERC1, PHC3, NF1, SCAF4, HSPA8P14, ACTG1P21, WDFY3, ERC1, KDM6A, CEP350, ZNF407, NCOA6, RP11-759L5.2, DYRK1A, RP11-274B21.1, UBR4, ARID1B, KIAA1549L, BIRC6, SFT2D2,
KANSL1, SETD2, SLC2A3P1, RP11-95J11.1, KIAA1671, RP11-214K3.5, RP11-416L21.2, AP000662.9, RNF111, HUWE1, ZBTB24, RPL29P24, AAK1, ZNF93, ARHGAP21, KMT2C, NUP214, DDI2, NIPBL, GAB1, WDR7, FKBP1AP2, HELZ, DGKH, CEP192,
ZNF507, CREB3L2, RFX7, SPEN, RPL10L, AGO2, ATXN7L1, TET1, TAOK1, ZNF571, RBM33, MTRNR2L10, COX5BP3, MRTFB, SSH2, YLPM1, BLTP1, LRRC37A4P, PPP2R3A, HSPE1P28, ITPR2, JMJD1C, AGO3, LRP6, ZNF521,
ZNF621, ZNF264, MTRNR2L2, CTD-2339M3.1, SMARCA2, RP11-927P21.12, ELK4, ZFX, MKLN1, USP24, CREB1, CLOCK, QSER1, SMARCC1, POU2F1, PIKFYVE, KIAA1549, NR2C2, CREBBP, SYNE2, AC090960.1, TET2, SOS1, VPS13B, EXPH5,
HIVEP2, FNDC3B, PHACTR4, TAS2R18P, ATP5F1BP1, FLT1P1, MAML2, SHPRH, SRCAP, SMG1P1, KMT2D, USP6NL, FRYL, PIK3C2A, GPATCH2L, MARF1, SMG1P3, TCF20, POMK, NOTCH2NLA, LYST, MTRNR2L13, RP11-76H14.5, ETV6, JTBP1,
FOXJ3, AKAP13, ZNF292, CCSER2, TMEM131L, RP11-247I13.6, MLLT10, SPG11, RCAN3, LRIG2, MCM9, KMT2E, AFF1, RP11-352B15.5, H1-1, ZNF462, ATXN2, ZNF81, PATJ, CLIP1, NHLRC2, TTLL4, BICRAL, DMD, NDUFA5P2,
HEATR5B, PBRM1, MBD5, BNIP3P27, MYSM1, ZNF532, PUM1, RP5-916O11.3, RNF152, EFCAB14, CPLANE1, SETX, MTRNR2L11, KB-1205A7.1, GSK3B, MDN1, LPP, PSMD10P1, UBAP2, RAB11FIP1P1, RPS29P22, ZNF260, ZNF318, KIDINS220, APC,
RICTOR, SLC25A44, TET3, SHANK2, ARID2, HDAC4, HTR2B, TJP1, NHSL1, TRPS1, RP11-1113L8.6, DIP2C-AS1, RNF169, RALGAPA1, DSC2, USP9X, AC104058.1, NPM1P8, ZBTB37, ZNF609, DDX17, NFIB, TNRC6B, NDUFS5P1, THAP5P1,
HIPK2, VPS13C, REL, RP11-1023L17.1, ATF7, MAP3K2, AC121251.1, MED14, OMG, BMS1P1, PLEKHG1, KIF1B, HIPK3, DSP, RANBP2, RP11-39C10.1, VANGL2, ATXN1, VPS13A, UTRN, CASP2, RP11-157L3.6, ACTBP11, KDM4C, SPDYE16,
MTCL2, ATM, REPS1, MBNL2, RAPH1, ZNF451, MINDY4, ITSN2, ICE1, PCDHGC4, RFFL, UGGT1, KLHL24, ATAD2B, SERTAD2, TAF1, KPNA4, GDAP2, RP11-598P20.3, BLTP3B, KAT6A, MDM4, STRN, SMCHD1, GNRHR,
SYNE1, BMP2K, VCPIP1, SLMAP, RASAL2, DHX57, DOP1A, ETV3, RP4-803A2.1, DOCK7, GAPDHP63, MTMR12, AKAP11, PRKAR1AP1, MTRNR2L1, NPAT, CNOT1, NCKAP5, PPP1R12B, EYA3, CTTNBP2NL, KIAA1217, DICER1, SNX27, AUTS2

Transcription factor: HIVEP1 (HIVEP zinc finger 1)
